Cdc1 Myeloid Dendritic Cell (id:112)
Homo sapiens, Enrichr library HuBMAP ASCT plus B augmented w RNAseq Coexpression

Set type: marker genes of a cell type
Resource: https://hubmapconsortium.github.io/ccf-asct-reporter/

Genes (101):
MS4A7, TAGAP, ITGAM, C1QA, FLT3, AIF1, HLA-DPA1, CCR1, LILRB4, HLA-DOA, ADORA3, NCF4, F13A1, LY86, MYO1F, CD93, CYBB, MPEG1, TLR7, MS4A6A, CD74, GIMAP4, LILRA1, CSF1R, BIN2,
LILRB2, CD163, FCGR3A, NFAM1, CD53, NCF1B, PLEK, FCER1G, CD300A, JAML, FGL2, HLA-DPB1, NAPSB, AOAH, ELMO1, HRH2, CLEC7A, HLA-DQB1, SPI1, WDFY4, HLA-DRB3, TYROBP, CLEC10A, SIGLEC9, ALOX5,
IL10RA, HLA-DRB1, FGR, ITGAX, CX3CR1, MS4A14, FGD2, TLR8, GIMAP5, HCK, VSIG4, RGS18, LST1, HLA-DRA, GAPT, CLEC9A, PIK3R5, FCER1A, IGKC, CCR2, RNASE6, LCP2, LILRB1, HK3, PARVG,
CD300LF, MNDA, FCGR2C, IRF8, P2RY13, TFEC, CD4, CCR5, SIGLEC7, FCGR2B, CSF2RB, CSF3R, LYZ, P2RY14, CADM1, NCF1C, CD86, SASH3, BTK, MS4A4A, GIMAP8, SLA, HLA-DMB, C1orf162, CLEC12A,
CD1C
